BAT3 complex binding (GO:1904288)
Homo sapiens, miEAA, GO Annotations indirect mature

microRNAs (87):
- hsa-miR-3665
- hsa-miR-1301-3p
- hsa-miR-4265
- hsa-miR-4668-3p
- hsa-miR-30d-5p
- hsa-miR-6859-5p
- hsa-miR-4769-5p
- hsa-miR-18b-5p
- hsa-miR-3666
- hsa-miR-3664-3p
- hsa-miR-4322
- hsa-miR-196a-5p
- hsa-miR-6817-3p
- hsa-miR-134-5p
- hsa-miR-4772-5p
- hsa-miR-1197
- hsa-miR-18a-5p
- hsa-miR-7151-5p
- hsa-miR-3934-3p
- hsa-miR-26b-5p
- hsa-miR-130a-3p
- hsa-miR-3118
- hsa-miR-489-3p
- hsa-miR-4768-3p
- hsa-miR-4433a-3p
- hsa-miR-3125
- hsa-miR-361-5p
- hsa-miR-4778-3p
- hsa-miR-3163
- hsa-miR-1468-3p
- hsa-miR-4659a-3p
- hsa-miR-1296-5p
- hsa-miR-505-3p
- hsa-miR-4735-3p
- hsa-miR-376a-5p
- hsa-miR-19b-3p
- hsa-miR-657
- hsa-miR-296-3p
- hsa-miR-4436a
- hsa-miR-6820-3p
- hsa-miR-3164
- hsa-miR-4671-3p
- hsa-miR-539-3p
- hsa-miR-6796-5p
- hsa-miR-1305
- hsa-miR-7110-3p
- hsa-miR-4295
- hsa-miR-548x-5p
- hsa-miR-29a-3p
- hsa-miR-20a-3p
- hsa-miR-222-3p
- hsa-miR-6778-5p
- hsa-miR-130b-3p
- hsa-miR-221-3p
- hsa-miR-361-3p
- hsa-miR-4654
- hsa-miR-301b-3p
- hsa-miR-19a-3p
- hsa-miR-454-3p
- hsa-miR-29b-3p
- hsa-miR-548aw
- hsa-miR-29c-3p
- hsa-miR-92a-3p
- hsa-miR-383-5p
- hsa-miR-186-3p
- hsa-miR-1233-5p
- hsa-miR-3916
- hsa-miR-3185
- hsa-miR-6875-3p
- hsa-miR-6873-3p
- hsa-miR-5000-3p
- hsa-miR-6080
- hsa-miR-4659b-3p
- hsa-miR-100-5p
- hsa-miR-548g-5p
- hsa-miR-301a-3p
- hsa-miR-6895-3p
- hsa-miR-6759-5p
- hsa-miR-4648
- hsa-miR-4759
- hsa-miR-16-5p
- hsa-miR-4296
- hsa-miR-935
- hsa-miR-548aj-5p
- hsa-miR-140-3p
- hsa-miR-607
- hsa-miR-548f-5p
